Pou5f1 (POU domain, class 5, transcription factor 1) (part 1 of 9)
Mus musculus, UniBind robust binding sites

Method: ChIP-seq peaks with a well-placed motif match, within 1000 bases of a transcription start site; from most of the collection's experiments

Genes with a site, most supported first (24283):
Rif1, Dido1, Gid8, Pipox, Cnpy1, Akap19, Nrarp, Acp6, ENSMUSG00000098254, ENSMUSG00000081669, Etv1, Ttyh1, Rnf169, Arid5b, Gm47599, ENSMUSG00000114639, Gm33489, Gadd45g, Slc39a14, Notch1, Set, ENSMUSG00000098161, ENSMUSG00000093843, Hnrnpu, Alg8,
Cnot10, Thbs2, Slc12a2, Shroom3, Crlf2, Lrrtm3, Zcrb1, Pphln1, Fbxo15, 4833407H14Rik, Srrm4, Zfp819, Tmem39a, Blcap, Zfp384, ENSMUSG00000103722, Upp1, Hdac9, Liph, ENSMUSG00000030337, 4930461G14Rik, Gm8321, Gm5040, Rmst, Gcnt2,
ENSMUSG00000114662, Gm26124, A730013G03Rik, Tmem220, Thra, ENSMUSG00000115355, ENSMUSG00000087307, Lrpap1, Hk2, Celrr, Urgcp, Zscan10, Il33, Mtfr1, Otud7b, Utrn, ENSMUSG00000111447, Vdac1, Syngr1, Etv5, Esrra, Prodh2, Fa2h, Gm37162, Neurog1,
Il17rd, Gm44140, Gm10689, Ubb, ENSMUSG00000087120, Prickle1, Gm26885, Ebi3, Arhgap28, Gm22788, Cpeb3, Ankrd6, Pank4, Mtus2, Atf7ip, Zfp428, Plppr2, Ackr4, ENSMUSG00000031325, Slco5a1, Mir6352, Lemd1, Pou2f1, ENSMUSG00000090147, Mex3a,
Gm38414, Sesn3, Slc19a3, Cdh6, Mroh6, Prrc2a, Gm17705, Smim43, Wwtr1, Col25a1, Rab10os, G2e3, Dpysl3, Jag1, Dennd2c, Ip6k1, 4930535L15Rik, Phlpp1, Gm20753, Sptbn1, Gm49024, Cdh10, ENSMUSG00000084873, Asic5, Kcnd3os,
ENSMUSG00000094377, Nt5c3, Zfp74, Nhsl1, ENSMUSG00000065820, Fam169a, Mast4, Ubr5, Gm24667, 1700071M16Rik, Tcf4, Mapk4, Cd109, Brinp2, Pwp1, Zmiz2, Pde4d, Gm9925, Slc4a11, Rbpj, Slc9a2, Gm26665, Spag9, Tfap2a, ENSMUSG00000089972,
Fundc1, Sulf1, Gm25336, Dpf3, Golph3, Gm43052, Prickle2, Gpr19, Rras, Tfe3, Mcmdc2, Acsl3, Utp14b, Gm36971, 1810049J17Rik, Stk38, Epc1, Gm24432, Nacc2, Idua, ENSMUSG00000044268, 1110002J07Rik, Gm26576, Foxred2, Rarg,
Gm21816, Gm50275, Cdca5, Zfpl1, Shb, AI480526, Fzd10os, Fzd10, Kash5, Gm34099, Myo1b, Egr2, Mat2b, Gid4, Atpaf2, ENSMUSG00000085603, Yars2, ENSMUSG00000116934, Cebpzos, Scn1a, Capzb, Kdm2b, Adap1, Fah, ENSMUSG00000085049,
Tfdp1, Slc7a3, Armcx1, Astn1, Gm26564, Polr2a, 4833417C18Rik, Gm17349, Cdh2, Ldb1, Skida1, Plch1, Lpar1, ENSMUSG00000103366, Slc1a5, Zfp175, Jund, ENSMUSG00000080058, Zfhx3, Gm20649, Kcnt2, Ank3, Rfx4, Pou6f1, Gm49492,
Sephs1, ENSMUSG00000083722, Gm44144, Zeb2, Gm13629, Nup35, Ahcy, ENSMUSG00000109877, Ank2, Hsd17b11, Gimap9, Egln2, ENSMUSG00000097442, Zfp42, Gm16551, Mir128-2, Gm26479, ENSMUSG00000084856, Gm11630, Serpina3h, Mrpl36, ENSMUSG00000115548, Gm19883, Ly6e, Trp53bp1,
Gm11250, Gm15730, ENSMUSG00000092275, Klhl5, Tmcc1, Phc1, Nanog, Tm7sf3, Gm45564, Gm38245, ENSMUSG00000110794, Snord118, Gm12306, Atp1b2, Fbxo47, Odad4, Gm11729, H2ac6, H2bc4, Ndufs6, Adamts6, ENSMUSG00000089469, Gm48926, Cryzl1, Zmynd8,
ENSMUSG00000095701, Clcc1, Srm, Magi2, Slc8b1, ENSMUSG00000045095, Gm26604, Snord13, Acot9, Gm12148, Jag2, Gm47602, Gm49106, Gm49107, Zfp263, St6gal1, 1700007L15Rik, Spdyaos, Vit, Rnf125, Entpd1, Camk1d, Dync1i2, ENSMUSG00000064263, Accs,
Gabpb2, Gm16740, Gm12366, Fblim1, C78283, Prkrip1, Zfp958, Gm45770, Kmt2a, ENSMUSG00000110773, ENSMUSG00000095738, Zfp182, ENSMUSG00000094655, 2310039L15Rik, Nin, Gm35413, ENSMUSG00000104997, Gm49256, Itsn1, Nedd4l, C330002G04Rik, Gm42929, Srsf11, Frmpd1, 1700003M07Rik,
Gm16008, 4932422M17Rik, Gm25054, Bcat1, ENSMUSG00000085039, Rras2, Pou2f3, Pim2, Socs2, Nufip2, Brca1, Nbr1, Cep112, Gm20604, Rpl17-ps6, Eif4e1b, Gm16249, ENSMUSG00000097932, Foxh1, BC106179, Oacyl, Lipg, Tle4, ENSMUSG00000117699, Mynn,
Trim2, Vangl1, ENSMUSG00000089916, Mir302c, Mir302a, Mir302b, Mir302d, Gm43141, N4bp2, Srrm4os, Mlxipl, Plekhg2, Wwc2, Cwf19l2, Gm37663, Sms, Gm4208, Smyd3, Gm20609, Zfp759, Gm18550, Scaf4, Abcg1, Gpd2, ENSMUSG00000054181,
Gm42928, ENSMUSG00000105233, Phc2, Gm28872, ENSMUSG00000077323, Nol9, Tas1r1, Mxd4, Gm43509, ENSMUSG00000106978, Rnf10, Wnt5b, Zfp536, Gm35835, Cnot11, Clasp1, Gm36937, Gm11747, E2f3, Gm48703, Vgll3, Gm50083, Sfrp2, Gm42853, Aebp2,
Chd9, Gm6658, Gsta4, Gm37974, Gm38004, Pfkfb4, Ogt, ENSMUSG00000099291, ENSMUSG00000104856, Esrrb, Sh2d4b, ENSMUSG00000115821, Dpys, Fam107b, Nr6a1, Rpl22l1, ENSMUSG00000103827, Pogz, Msantd3, Gm44013, C2cd5, 2610021A01Rik, Sfrp1, Ccdc194, Ntpcr,
Gm48853, Camkv, Mir672, Kctd18, Cmklr2, Rnu4atac, ENSMUSG00000107722, Hormad2, H3c11, Fhit, Gm49162, Zfp706, Gm48979, Gm41693, Slf2, Etl4, ENSMUSG00000089597, Abl1, 4931440P22Rik, Gtf2ird1, Gm42882, ENSMUSG00000094372, ENSMUSG00000110661, Gabarapl2, Clstn2,
Rassf1, Gm39456, Uba1, ENSMUSG00000079671, St8sia4, 4930455C13Rik, Rnf182, Sacs, Larp4, Rcan1, Nudt3, Pot1b, Nt5c2, Shld1, Platr9, Tln1, Creb3, ENSMUSG00000094405, Phox2b, Gm43412, Gm7384, Gemin7, Fbxo27, 5430403N17Rik, Hmgxb4,
Mphosph6, ENSMUSG00000074065, Vps26b, Ncapd3, Snx12, Mob4, 1700039I01Rik, ENSMUSG00000065870, Snord3a, ENSMUSG00000095615, Cops3, Hoxb1, Gjc1, C230035I16Rik, Zfp708, Gm55122, ENSMUSG00000107344, Ago2, Tmem184b, Rangap1, Tfap4, Ciao3, Gm49902, Birc6, Atg2a,
Mta2, ENSMUSG00000114220, Scd1, Mcm10, Hltf, Tet2, Gm42567, Tia1, Tm2d3, Prps1, Gm15067, Gm38256, Olig3, Etaa1, ENSMUSG00000086468, Gm47509, ENSMUSG00000093587, Irx2, Gm32307, Lpar6, Smagp, A630089N07Rik, Tcf7l2, Cables2, Dclk1,
Adamtsl1, ENSMUSG00000096280, Gjb3, ENSMUSG00000087510, E230016M11Rik, Foxp1, Ash2l, Dis3l, Rsl24d1, ENSMUSG00000087677, Hes6, ENSMUSG00000097113, ENSMUSG00000097107, Tmem259, Dusp6, Bcl11a, Insyn2b, ENSMUSG00000112784, Trim27, Zfp493, ENSMUSG00000104214, Mir124a-1, Gm49131, Fgd4, B230307C23Rik,
ENSMUSG00000097874, Mtcl1, Gm13415, Stx16, Sypl2, ENSMUSG00000105961, ENSMUSG00000105407, Tex46, Gm12986, Gm22180, ENSMUSG00000072762, Pdgfa, Gadd45a, Clec2d, Zfp27, Zfp141, Cryzl2, Drc8, Dusp10, 1700056E22Rik, Gm33979, Pan2, ENSMUSG00000098641, ENSMUSG00000104896, 1700121N20Rik,
H2ac22, Gm3926, Mb21d2, Rnf168, Pura, Zfp532, Gm29594, Prkcq, Platr8, ENSMUSG00000081740, ENSMUSG00000104628, ENSMUSG00000085274, Zmat3, Gm29434, Fgl2, ENSMUSG00000087613, Gm29295, Zfp781a, Pgls, Fcho1, Rab4a, Gm23613, ENSMUSG00000094131, Gm47560, Gm29807,
ENSMUSG00000088924, Myl6, Hexim1, ENSMUSG00000106281, Mrtfa, 4930483J18Rik, Gm5091, Mrpl11, Sox2ot, ENSMUSG00000087610, ENSMUSG00000088185, Gm43435, Chd7, Tmem39b, Gm29942, St7, Atoh1, Mir3098, 1190028D05Rik, Zfp964, Maf, Gm6446, ENSMUSG00000094497, Elf3, Gtf3c6,
Gm47524, Id2, Hspa2, 4930426I24Rik, Plekhh1, H2bc22, Cenph, Dpysl2, Gm5464, Gtpbp1, ENSMUSG00000100084, Gm13377, AI847159, Trp53inp2, Acot7, ENSMUSG00000084987, Lcorl, ENSMUSG00000105459, ENSMUSG00000106028, Zp3, Sun1, Kcmf1, Shisa7, Akt2, Zfp568,
4930543E12Rik, Gde1, Mtus1, Commd4, Praf2, Rlim, Slc25a53, Lactb2, ENSMUSG00000094668, Alyref2, ENSMUSG00000085718, Pelp1, Gm11627, Axin2, Gm22973, Dhrs7l, Gm48005, Gm49241, Fam227a, Zfp148, Wdr43, ENSMUSG00000117637, Wnt8a, Pax6, Ap4e1,
Insm1, Gm14393, Ntng1, Tmem67, Dnai1, ENSMUSG00000087614, Hes3, Gm43333, Gm38102, Kntc1, Rsrc2, Gm42852, Skap2, Gm44077, Etfrf1, Dnai7, Prx, Fez1, Prim2, 1700001G17Rik, Gm28387, ENSMUSG00000097648, ENSMUSG00000085563, Micu1, Zmat5,
Trim17, ENSMUSG00000085113, Slfn8, Gm11649, Gm35208, Gm46998, Itgb8, H2ac14-ps, H2bc14, Gm11333, ENSMUSG00000104750, Smim15, Cby1, Aco2, Phf5a, Zfp160, Gm50000, Slc25a45, 5330411J11Rik, Gm11468, Rnf13, ENSMUSG00000065236, Egf, Cfap418, ENSMUSG00000106355,
Cnr2, Eif4g3, Agbl5, ENSMUSG00000093029, Mrpl1, Cldn3, Ephb4, Leng9, Cic, Pafah1b3, Gm44806, Trim12c, Syncrip, Pcyt1b, Cfh, Bend3, Cd24a, Popdc3, Gm15934, Reep3, Gm15666, Rpsa-ps2, Ntn1, ENSMUSG00000098925, ENSMUSG00000105115,
Tmem100, ENSMUSG00000081249, ENSMUSG00000112723, Gm4419, ENSMUSG00000095214, Gm49538, Pim1, Gm50063, ENSMUSG00000092994, Gm5535, Cst3, Top1, Mir7003, Atp9a, Stmn2, Gm42774, Platr10, Gm43243, Runx1t1, Fam219a, Gpbp1l1, Tmem125, Zfp512, ENSMUSG00000106950, Klf3,
Mmp17, Casd1, Cald1, Rny1, H4c16, Gm43969, ENSMUSG00000097266, Gm44539, ENSMUSG00000108617, Cd2bp2, Ing1, Stox2, Gm35850, Spmip8, Prdm10, 4930517E14Rik, C920006O11Rik, ENSMUSG00000102300, ENSMUSG00000111398, Gm38033, ENSMUSG00000097063, ENSMUSG00000076287, Lrrc52, Kifbp, Mars1,
Maml1, H2bc26, H2ac25, ENSMUSG00000106175, Gm22387, Cdr2l, L3hypdh, Gm48027, ENSMUSG00000105238, Cdc14b, Hic2, Gm49573, ENSMUSG00000116944, 6330415G19Rik, Trerf1, Dmxl1, Gm33732, Gm32441, Cstf3, Kif18a, ENSMUSG00000085485, Zfp64, Osbpl2, Mir124a-3, ENSMUSG00000098051,
Prune1, Dram2, Cept1, Oas1g, Gm43293, ENSMUSG00000088699, 1700008O03Rik, Gm45203, Srcap, Camsap3, Adam5, Gm47153, ENSMUSG00000103715, Nbdy, Rftn2, Speg, Gm37967, Gm25979, Gm48666, Gm47594, Krt222, H3f3b, Atxn7l1, Jkamp, Gm5083,
Fam151b, Otx2, Ints6, ENSMUSG00000116287, Fam234a, ENSMUSG00000117611, ENSMUSG00000088480, Diaph1, Impa2, ENSMUSG00000118225, Gm45871, ENSMUSG00000096796, ENSMUSG00000083373, ENSMUSG00000063611, Knl1, Cenpb, 4921531C22Rik, Mindy1, Gipc2, Coq3, Trmo, Ubr4, ENSMUSG00000095878, Ybx3, Rerg,
Mphosph10, Mcee, Gm45847, Gm45846, Mylpf, Fbxo8, Cep44, Armc6, Sugp2, Gm5353, Gm22579, Chek1, Cadm1, Slc35f2, Ibtk, Slc9a9, Mobp, Porcn, Cryba2, Nucks1, Gm31793, Gm11594, Myt1l, H2bc8, Ly86,
Anxa11, Fermt2, Klf12, Pou4f1, Ccn4, Eif2b5, Gm49607, ENSMUSG00000117007, ENSMUSG00000117347, 2700099C18Rik, Svil, Smarca2, Ablim1, ENSMUSG00000083204, Gm42743, Gm20628, H2bc18, Mab21l3, C230031I18Rik, Bcl10, Elavl2, Pde4b, Man1c1, Gm12982, ENSMUSG00000085002,
Tbc1d19, Gabrg1, Gm42916, BC051077, Arpc3, Fis1, Nudt1, Gm42791, 5930430L01Rik, Lancl2, Mir7668, Trpm1, Rrm1, Ocel1, Med17, Map4, ENSMUSG00000097083, Gm37931, Farsb, Gm37644, Gm26685, Phactr2, Pde7b, Gm16364, Tcf3,
Chac2, Cdk2ap1rt, Dhx33, ENSMUSG00000089404, Mycn, Lpin1, Cast, Rpp14, Ptk2b, Mbnl2, Gm35248, Pdzrn4, Runx1, Mettl4, Gm50373, Slc25a12, Gm10801, ENSMUSG00000076233, Lgr4, Arhgap11a, Snrpb, ENSMUSG00000086650, Adnp, Zfhx4, Nras,
Lrif1, Mir367, Mup6, ENSMUSG00000095676, Rps6ka1, ENSMUSG00000095133, Spp1, Gm42793, Chchd2, Cped1, Mkrn1, Gm10244, Rny3, Nfu1, Gm44417, Gm44107, Gm43910, Pop4, Gm28453, Tmem143, Syngr4, Art5, Cdkn1c, Ccnd1, ENSMUSG00000109582,
Tti2, Triml2, Bst2, ENSMUSG00000110489, Gm23455, Mir100hg, Skor1, ENSMUSG00000095892, Oaz2, Mras, Amer1, Ripply1, Mbtps2, Mid1, Sema4c, Nr5a2, ENSMUSG00000111377, Gm33035, Atcay, ENSMUSG00000098057, R3hdm2, Fbxo48, ENSMUSG00000112649, Fancm, Mlh3,
H2ac8, Phactr1, Gm35333, Mir9-2, ENSMUSG00000102969, Mir6541, Gm49165, Gm49164, Gm8174, Triobp, Smdt1, Psmb1, Tbp, ENSMUSG00000100320, Ndfip1, Gm50119, ENSMUSG00000118369, ENSMUSG00000084938, 4930555B11Rik, Slc43a1, Gm10800, Hck, Gm14267, Ift80, Arnt,
Gm11862, Nrf1, C1ra, Lockd, Gm29638, Mia, Gm21983, Alg11, Cyp11a1, Myo6, Tmbim1, Gm16582, Inava, Zbtb37, Gas5, Prrx1, Krtap12-24, Zbtb7a, Gm47253, Gm15963, LOC118567817, Ikzf4, Hs3st3b1, ENSMUSG00000098943, ENSMUSG00000105025,
Gm11521, Etv4, Wdr45b, Snx13, Npas3, Tubb2b, Mir5130, Kctd12, Dnajc21, ENSMUSG00000099034, Wdr5b, Itpr3, Sapcd1, ENSMUSG00000118257, Fam111a, Brd10, Ndufb8, Cacfd1, Rbm45, Cdk5rap1, Ppdpf, Jade1, H4c14, Gm43097, 6330410L21Rik,
Dnai3, Nsun4, ENSMUSG00000072962, Tmem156, ENSMUSG00000067101, Gm57857, Mrm2, Gm43900, Ccdc61, Mypop, Opa3, Gm26810, 2900076A07Rik, Anapc15, Dctn6, St3gal2, Maml2, ENSMUSG00000111540, ENSMUSG00000111275, Poglut3, Snhg5, ENSMUSG00000082106, Gm37906, Tmem131, Gm37737,
Bard1, Ugt1a6a, Actr3, Rgs16, Ralgps2, Igsf8, LOC139637955, Gm40723, Ndufa12, Gm48868, Mgat4c, ENSMUSG00000088091, ENSMUSG00000095969, Fam117a, Tmem106a, Bahcc1, Gm11774, Acot1, H4c11, Cxcl14, Gas1, Tmem253, Ndufb9, Mpst, Poldip3,
Rnu12, Tuba1a, Gm49450, Kifc5b, Zfp763, Ppp4r1, ENSMUSG00000065145, Spry4, Smad2, Tll2, ENSMUSG00000117728, Chrna1os, Acp2, ENSMUSG00000086206, Mpped2, Gstm7, Cdc14a, Dnajc6, ENSMUSG00000084757, Casz1, ENSMUSG00000087768, Otop1, Gm43817, Zfp1007, Chek2,
Gtf3a, Met, Gm37728, Zc3hav1, Hmces, Gm26636, 2310001H17Rik, Dll3, Zfp36, Gm44710, Cox6b1, Gm26482, Entrep2, Ctsd, Defb1, ENSMUSG00000098534, Csnk1g1, Sh3kbp1, Eya1, Ppp1r12b, Gm37634, Tomm40l, H60b, Adam19, ENSMUSG00000105756,
ENSMUSG00000064856, Spmap1, Tex19.1, Gm40271, Nedd9, Gm48488, LOC118568041, ENSMUSG00000114656, Nnt, ENSMUSG00000116207, Dock9, Samd12, Zhx2, Tatdn1, Mir6392, 4833422M21Rik, Gm15885, A230028O05Rik, Gm25092, ENSMUSG00000117575, 2410021H03Rik, Brd8, Kif20a, Cdx1, Smad7,
Bscl2, ENSMUSG00000064032, ENSMUSG00000100417, ENSMUSG00000098575, Tnfaip6, Tank, Csrnp3, ENSMUSG00000099470, Zfp120, Rtf2, LOC118568483, ENSMUSG00000078872, Ca13, Smc4, Map9, S100a11, Gm38227, Rtca, Glipr2, Orc1, Prpf38a, Btf3l4, Macf1, Arid1a, Gm13010,
Phtf2, Qdpr, 1700019F05Rik, Hscb, ENSMUSG00000086916, Gm37978, Trbv12-2, Kdm3a, Scnn1a, Pyroxd1, Sinhcaf, Emc10, Garin5a, ENSMUSG00000108460, ENSMUSG00000108616, Gm45168, Trim34a, Insc, 1110004F10Rik, ENSMUSG00000087621, Gm15655, ENSMUSG00000111330, Pde4a, Slc44a2, Dppa5a,
Pcolce2, Gm16127, Trim71, Fyco1, Cldn34c1, Fastkd2, Mdh1b, ENSMUSG00000101905, Gm26224, Gm22357, Gm22489, Rsph4a, Traf3ip2, Nr2e1, Sbno2, Pym1, Selenom, Polm, Hnrnph1, Zfp879, Col23a1, Aloxe3, ENSMUSG00000085578, Aarsd1, 1810010H24Rik,
Atp6v1c2, Tspan13, ENSMUSG00000096349, Gm48296, Edn1, Mir6369, Zfp273, Enc1, Map1b, Ube2e2, ENSMUSG00000115100, Tnfrsf19, Gm4278, Card10, L3mbtl2, Rpap3, Kalrn, Prr18, ENSMUSG00000095266, Uqcc2, Ndufv2, Fam98a, Ticam2, Lmnb1, ENSMUSG00000099923,
Sfxn3, Il15ra, Ptpa, Cacnb4, Cdca7, Setdb1, A530020G20Rik, Psip1, Nfia, Tmem53, Armh1, Tssk3, Fam229a, Rcc2, Tmem60, Rgs12, ENSMUSG00000085858, Rflna, Gsx1, ENSMUSG00000097321, Grm8, Trbv31, Gm44470, Evx1os, Lmntd1,
Gm10203, Zfp28, Ca11, ENSMUSG00000086628, Wdr11, Zfp791, Znrf1, Lars2, Mrpl30, Mitd1, Lims1, Hnrnph3, Pbld2, Specc1l, Stat3, Ddx42, Ccdc47, ENSMUSG00000106203, 1700011B04Rik, Gm36346, Gm40968, Mtx3, Gm48287, Gm48730, Gm807,
Atp12a, Fdft1, ENSMUSG00000054391, 1700044C05Rik, Gm5089, Mir193b, Gm49604, Gm32865, Mettl26, Srsf7, Ttc39d, Trim36, ENSMUSG00000087579, Mxi1, Ier5l, Lrrc4c, Katnbl1, Ncaph, Gm14321, Sox2, Setd7, Mbnl1, Mrpl24, Efna1, Notch2,
Gm12797, Zfp933, ENSMUSG00000106269, Nub1, ENSMUSG00000096243, Gm45217, Klra2, ENSMUSG00000107694, Ube2s, Sptbn4, Tsku, Eef2k, Gm45537, Cdh1, Acsf3, Gm39271, 4732419C18Rik, Gm45866, Gm10717, Gm38083, Aifm1, Il1rapl1, Kansl3, LOC102637806, Per2,
Cyb5r1, Fmn2, Anapc16, Ascc1, Gm867, Gm34113, Fignl1, Cobl, Or2b11, Kcnab3, Rgs9, Gm11766, Prpf39, Gm47943, ENSMUSG00000053499, Zscan26, H2ac4, ENSMUSG00000091383, Ice1, Arsk, Skic3, Arb2a, Gm48579, 1700084D21Rik, Gm49158,
Angpt1, Polq, Mir99ahg, Zfp414, Abcc10, Gm26612, Mppe1, B4gat1, Gm50388, ENSMUSG00000053279, Add3, ENSMUSG00000084870, A930019D19Rik, Lpin3, Gm16751, Fstl5, Adamtsl4, Mttp, Lyn, Rad54b, Mir32, Tnc, Mllt3, Gm12681, Scp2,
Gm43852, Gm3716, Kctd8, Gm11111, Plcxd1, Pole, Pxmp2, P2rx2, Zc3hc1, Abcg2, ENSMUSG00000105005, Gm43588, ENSMUSG00000107558, Gm19757, ENSMUSG00000087371, Zfp60, Capns1, ENSMUSG00000085945, Tbc1d10b, Fgf20, Clcn3, Gm45886, Apela, Ints10, ENSMUSG00000110494,
Ttc12, Lrrc49, Gm14862, Tmsb4x, Gm16041, Unc50, Coa5, Nop58, Rpe, Cab39, Gbx2, Cfap126, ENSMUSG00000086350, Cox20, Slc18b1, Lin28b, Gnptab, Gm16155, Dcn, ENSMUSG00000083075, Eldr, Specc1, Hlf, Utp18, Mbtd1,
Hrob, Timm9, 2700049A03Rik, Rtn1, Gm47139, Bcl11b, ENSMUSG00000097451, Hivep1, 5330429C05Rik, ENSMUSG00000112964, Wdfy2, Mir8098, Elf1, Pcca, Srebf2, Cbx5, Mix23, Gm25723, Gm16168, Wtap, Riok2, Gm53028, Fkbp5, Gm36199, Plin3,
Gm50199, Rps14, Kat5, Swi5, Ivd, Pcna, ENSMUSG00000093306, Zswim1, Pkia, 5031434O11Rik, Strip1, ENSMUSG00000078604, ENSMUSG00000106426, Gm43568, 4930539J05Rik, AI115009, ENSMUSG00000085084, Ptprd, Fam76a, Usp48, Gm16079, Nop14, Grk4, Srd5a3, Alkbh4,
Eif3b, C530044C16Rik, ENSMUSG00000098536, ENSMUSG00000098749, Ing4, Gm44597, Ap2s1, Rtn2, Rhpn2, AW146154, Gm20449, Prr12, Fam169b, Rps3, Tub, Plekha7, Lyrm1, Dcun1d3, Rbbp6, ENSMUSG00000108452, Tacc2, C030029H02Rik, Lig4, Rab3a, Mpv17l2,
Gypa, 1700051O22Rik, Nup93, Gse1, Gm32856, Alkbh8, St3gal4, 4930581F22Rik, Tmprss5, Nptn, Trip4, Tent5a, Klhl15, Nxt2, Dst, ENSMUSG00000094050, ENSMUSG00000093956, Smarcal1, D2hgdh, ENSMUSG00000053925, Tstd1, Gm26674, Tnfaip3, Raet1e, Gm46234,
Gstt3, Gm20441, Txnrd1, Mir1931, Gm18409, Trim7, Zkscan17, 4933439C10Rik, Ccl7, Mettl2, Dgkb, Bmp6, Gm26877, Zfp998, Zfp85, Krabd5, 4930525G20Rik, ENSMUSG00000097793, Tnpo1, Xpo4, Diaph3, Fam162a, Fbxo40, E330011O21Rik, Krtap13-21,
Zfp760, Cyp4f17, Marchf2, Slc29a1, Impact, Lrrtm2, Gm20544, ENSMUSG00000109530, Acta2, Ass1, Gpr21, Atf2, Gm28640, Timm10, Abtb2, Zfp106, ENSMUSG00000087377, Platr3, ENSMUSG00000085010, Zfp663, AY702102, ENSMUSG00000082766, Supt20, Gm42607, Pdcd10,
Tmem131l, Gm15444, ENSMUSG00000106431, Pex11b, Gm42957, Atp1a1, Prkacb, Negr1, Gm11916, ENSMUSG00000083887, Dnajb5, Prkaa2, ENSMUSG00000086810, Gm43825, Gm42737, Lrwd1, Bhlha15, Mrps33, Hoxa5, Grcc10, Rnu7, Clec12a, ENSMUSG00000084974, Dmkn, Tph1,
Spty2d1, Gm32031, Unc45a, Btbd10, Plk1, ENSMUSG00000086942, Zfp668, Phrf1, 4921524J17Rik, Gm22827, Cdkn2d, Rp9, Cbl, ENSMUSG00000111241, Pias1, Tpm1, ENSMUSG00000094263, Nradd, Wdr44, Mcf2, Magt1, Ercc5, Stat4, Rpl37a, Plekha6,
3110045C21Rik, Spta1, ENSMUSG00000056316, Dazap1, Gm38560, Ano4, Kif5a, Pwwp2a, Grm6, Mnt, Mir3063, Snora21, Rpl23, Krtap31-3, Vat1, Tnrc6c, Wdcp, ENSMUSG00000113031, 9430078K24Rik, Serpina3i, ENSMUSG00000102301, H2bc15, ENSMUSG00000104771, H3c2, H3c1,
ENSMUSG00000106200, Zfp640, Samd4, Cpap, Lcp1, ENSMUSG00000097805, Eif3e, ENSMUSG00000116498, Naga, Rtp4, ENSMUSG00000094843, Tnfrsf21, Cdkl4, Osbpl1a, Gramd2b, Gm54639, Fnbp1, Zbtb6, Pkp4, Hoxd11, Qser1, Dtd1, Gtsf1l, Ncoa5, Snx16,
Gm37202, Ankub1, H2bc21, H2ac20, Mettl14, Ostc, Lmo4, Atosb, ENSMUSG00000096974, Or13c25, Ccdc171, Lrrc42, Ift25, Txndc12, Cyp4a29-ps1, Gm25761, ENSMUSG00000104342, Myo1h, Sfswap, ENSMUSG00000104873, Zkscan14, Slc35b4, Gm44060, Or6d12, Gramd1a,
Pde8a, Hikeshi, Snord15a, Or52b4i, Il4ra, Sbk1, Zfp646, Rassf7, Pnpla6, Gm16192, Fat1, Hmgb2, Ell, Mrpl34, Rad23a, Crnde, Zbtb44, Polr2m, Rfx7, ENSMUSG00000094179, Mageb16, Glra2, Slc39a10, Usp37, Ndufs2,
Gm36992, Gm38104, ENSMUSG00000055676, Mtcl3, Abtb3, Cand1, Zpbp, Gabrb2, Ap2b1, Cpsf4l, Zfp750, Polr1f, Gm29007, ENSMUSG00000064489, Nrxn3, ENSMUSG00000113817, H3c10, ENSMUSG00000113883, A330048O09Rik, ENSMUSG00000114327, Cetn3, Gm22661, Gm26559, Gm48684, ENSMUSG00000114519,
Hesx1, Ktn1, Rcbtb1, Pcdh8, Selenop, ENSMUSG00000080408, Apobec3, Arsa, ENSMUSG00000090500, Ranbp1, Trmt2a, Gnb1l, Rtl10, Slc12a8, Sema5b, Hspbap1, ENSMUSG00000118157, Ppp1r11, Mymx, Ptgr3, Olfr1421-ps1, Minpp1, Lcor, Gm50323, Ccdc186,
Rapgef1, Zdhhc12, Glo1-ps, Scn3a, 6430710C18Rik, Gm29053, Duoxa2, Duox2, Nphp1, Mir3092, Rsrc1, Rapgef2, Rab13, Rap1a, Sars1, S1pr1, Gm9889, ENSMUSG00000106230, Mir6380, Necab1, Fsd1l, Tek, Pef1, Pdik1l, Aunip,
ENSMUSG00000085352, Gm42734, Gm42987, Gm26519, Ssh1, Taok3, Gm38082, Tnrc18, ENSMUSG00000085696, ENSMUSG00000107578, Iffo1, 2810454H06Rik, Stk38l, Vmn1r-ps49, Rps5, Izumo2, Slc17a6, Tlnrd1, ENSMUSG00000088237, Ric3, Bnip3, Gm44621, Abhd13, Gm44784, Naxd,
ENSMUSG00000109930, ENSMUSG00000110274, Gm10722, ENSMUSG00000111468, Atp5mg, Pkm, Tex9, ENSMUSG00000111757, 4930524O08Rik, Atp2c1, Cysltr1, Arfgef1, Cnnm4, Gm29282, Hsd17b7, Psen2, Gm31728, Itpkb, Atf3, Sash1, Epb41l2, Gm47702, Btg1, Syt1, Arhgef25,
Sertad2, Rel, Sparc, Per1, Mpdu1, Mir1934, Krt25, Nsf, Prkca, Cbx4, Rptor, Dync2i1, Gdi2, Gm18856, H4c8, Gm11335, Nup153, Gm48170, F2rl1, Gm26349, ENSMUSG00000114390, Atg14, Zfhx2, Plcxd3, Npr3,
Gm5144, Gm49240, Klf10, Gxylt1, Smpd4, Cyp2ab1, ENSMUSG00000116617, Gramd1c, Dppa4, Dppa2, Def6, Zfp811, Gm26693, ENSMUSG00000092512, Slc22a7, Asxl3, Ammecr1l, Matr3, Setbp1, Adnp2, Rbfaos, Rbm4b, Ppp1r14b, Gm27042, Scd2,
Cfap58, Gm30381, Frmd4a, ENSMUSG00000027022, Cerkl, Itprid2, Fjx1, Gm37220, Rcn1, Cds2, Pcsk2os1, Gm14133, Kif3b, ENSMUSG00000085317, Zbtb10, Ccna2, Larp1b, Gfm1, Pdzk1, Rsbn1, Gm42836, Camk2d, Ube2d3, Gm43678, ENSMUSG00000092822,
Tle1, Osbpl9, Pla2g5, Pdgfra, ENSMUSG00000082365, Cdx2, Gm43533, Gm13853, Lrrc61, Xpc, Lsm3, Gm43941, Hnrnpf, Numbl, 1700020L13Rik, Irf3, Bcl2l12, Snrnp70, Clpb, Vps35l, Ypel3, ENSMUSG00000055323, B130055M24Rik, Zfp689, Gm45075,
Tenm3, ENSMUSG00000079033, Nob1, Cmc2, Cenpn, ENSMUSG00000111673, Gm48784, ENSMUSG00000111082, Gm11149, Pml, Tln2, Tcf12, ENSMUSG00000097241, Hemk1, Eda2r, ENSMUSG00000073051, Nono, Sat1, Lmbrd1, Lipt1, Nck2, ENSMUSG00000097649, ENSMUSG00000101179, Rgs2, Mtfr2,
Cenpw, ENSMUSG00000111877, Dnajb12, ENSMUSG00000045391, ENSMUSG00000099247, Hmg20b, Tcp11l2, ENSMUSG00000087798, Gm11963, Gm12147, Ebf1, Gm37695, Zfp354c, Zfp207, Bcas3os1, Gm11491, Cox11, Stxbp4, Gm11572, Psmb3, Med1, ENSMUSG00000064702, Taco1, ENSMUSG00000085255, ENSMUSG00000113093,
Gm19220, Pax9, Actr10, Srsf5, ENSMUSG00000112880, Vrtn, Ppp4r3a, D130020L05Rik, Gm19605, H2bc3, H4c1, 5033430I15Rik, Shc3, Eprn, Homer1, Cdhr18, Dennd6a, Cacna1d, Gm25498, Gm49124, Parp2, Rpph1, Fbxl3, Ccn3, Trappc9,
Clec16a, Rps10-ps2, Igf2bp2, Opa1, Slc49a4, ENSMUSG00000096780, Slc37a1, ENSMUSG00000118295, Kifc1, Mdc1, Gm6771, Prepl, Camkmt, Gm50024, 4921533I20Rik, Pik3c3, ENSMUSG00000118335, Gm50270, Prdx3, Sh3glb2, Fign, Gm13647, ENSMUSG00000099302, Gm14463, Gm13684,
Fnbp4, F2, Src, Ctsa, Neurl2, Gm16129, Rps27, Ptgfrn, Snx7, Ddah1, Cyp2j6, Patj, Usp1, Hp1bp3, Lrrc47, Nadk, Dpp6, Ugdh, E130006D01Rik, Pheta1, ENSMUSG00000104719, Aacs, Rimbp2, Gm43378, Pomp,
Samtor, 5730596B20Rik, Mindy4, Suclg1, Ccdc174, Uba3, Dact3, 9330104G04Rik, Wdr62, Gm44969, Zfp143, ENSMUSG00000073867, Map2k7, Gm49320, Mcf2l, Xkr5, Vps36, Smim19, Slc20a2, ENSMUSG00000043794, Gm45267, Rnf122, Helt, Palld, Nat3,
Zfp930, Jak3, Large1, Fbxw9, A230103J11Rik, Dus2, Ddx28, Glg1, Snai3, Coa6, Mtmr2, Vstm5, Fbxl12, ENSMUSG00000110864, Acsbg1, Eef1a1, Htr1b, Mir6386, ENSMUSG00000111258, Gm14569, Zic3, Hmgb3, Kdm5c, Adgrb3, Ttll4,
Agap1, Gm29461, 4930532M18Rik, 4930452N14Rik, Gm10522, Col13a1, Gm48276, 1700113H08Rik, Lta4h, Gm30539, Ramp3, Atox1, Larp1, Gm12320, Timm22, Mir152, Gast, Abca8b, Llgl2, Tmc6, C1qtnf1, Gm47766, Fbln5, Ppp2r5c, Siva1,
H2ac15, ENSMUSG00000105580, H2bc12, H2ac12, Nqo2, Atxn1, Nfil3, Adgrv1, Gm49223, ENSMUSG00000114962, Isl1, Ercc6, Gm49123, ENSMUSG00000115571, Rnase1, Gmpr2, Nedd8, Sap18, Mir3077, Uchl3, ENSMUSG00000097903, Osr2, Tst, Lima1, Gm49494,
Fetub, ENSMUSG00000086324, Jam2, ENSMUSG00000098164, Msln, Wdr24, Gm50017, Zfp870, Uhrf1, Ralbp1, Ppp1r21, Nrg2, Myot, ENSMUSG00000088144, Slc3a2, Dtx4, Trpm3, Klf9, Kif20b, Wbp1l, Otud1, Zeb2os, Dusp19, Rhov, Tgm3,
Mrgbp, Fndc3b, Lrrc34, Lrriq4, Skil, P2ry1, Gm42468, Selenbp1, ENSMUSG00000064796, Terc, Dnajb4, Msh4, Rusc2, ENSMUSG00000085876, Txn1, Slc31a2, 0610043K17Rik, E130102H24Rik, Tal1, ENSMUSG00000098491, Cdc20, Slc4a1ap, Supt7l, Limch1, Gm40314,
ENSMUSG00000097877, Rhof, Smurf1, Gm15406, Smim30, Stmp1, Snx10, Mkrn2, Tulp3, Gm26770, Bicra, Pglyrp1, Megf8, Zfp715, Mesp1, Fam168a, Arhgef17, Ppfibp2, Gprc5b, Pdzd9, ENSMUSG00000108935, Pex11g, Gm31135, Gm32540, Letm2,
Npy1r, Trmt1, Got2, Zfp1, ENSMUSG00000097812, Gm45890, Gm10720, Gm48716, Rdx, ENSMUSG00000065037, Gm47430, Sema3f, Gm24259, Lrrfip2, Ccr9, Gm25520, ENSMUSG00000103067, Ncoa2, Pgap1, ENSMUSG00000085965, Gm37198, Psmd1, Gm38312, Hdac4, Stk25,
Gm28536, Ppip5k2, Gli2, Tmem37, ENSMUSG00000085361, Prdx6, Dedd, ENSMUSG00000073486, Prox1, Zup1, Dcbld1, Gja1, Pttg1ip, Abhd17a, Gm29093, ENSMUSG00000112110, Eid3, Arl1, Gm4925, Slc25a3, Gm22236, Tmem198b, Pno1, Dnaaf10, G3bp1,
Guk1, Zfp3, Tax1bp3, Emc6, Trim37, Hoxb6, Mir8103, Stac2, Snord104, Gm22711, ENSMUSG00000105884, Nherf1, Socs3, ENSMUSG00000103287, Taf1b, Ifrd1, Gm7008, Mir1938, Zfyve26, Gm47752, Prox2, Gm18620, Btbd7, Calm5, Klf6,
ENSMUSG00000105014, H2ac5-ps, Slc22a23, Gm48766, 1700066J03Rik, Cdk20, ENSMUSG00000113696, Nim1k, Fhitos, 4930572G02Rik, Nefl, 4930449E01Rik, Gm16311, Trps1, Peg13, Tef, Ubald1, Tmem41a, Gm46560, Naa50, Dynlt1a, Cyp4f13, Morc2b, Brd2, Gtpbp2,
Satb1, ENSMUSG00000097282, 1700116H05Rik, Mapre2, Nrep, ENSMUSG00000091842, Ube2d2a, A930012L18Rik, Ska1, Timm21, Psat1, Gm9895, Kazald1, Dusp5, Casp7, 4930449E18Rik, Gm38287, Dnlz, ENSMUSG00000086779, Hspa5, Gm13474, Gm13490, Ambra1, ENSMUSG00000087018, Emc4,
Fmn1, Cdin1, Gm13977, Meis2, 4930412B13Rik, Eif2ak4, Bmf, Chp1, Exd1, Wdr76, Mfap1a, Zfp661, Stk35, ENSMUSG00000085911, Tasp1, Pcsk2, Kcnmb2, Gm37854, Mir8120, Gask1b, Lrat, Rbm46os, Mir7011, Csde1, Gm43569,
Akirin2, Ccdc107, Rmrp, Spata6, Akr1a1, Zmym1, Ccdc28b, Miip, 9430015G10Rik, Gm43610, ENSMUSG00000106896, Tbc1d14, Mrfap1, Tmem33, 2010109A12Rik, Ccni, Evi5, Oas1c, Oas1b, Anapc7, Orai1, ENSMUSG00000106555, Gm42498, Rabgef1, Hspb1,
Ywhag, Wipi2, Ezh2, Mat2a, ENSMUSG00000040078, Pcbp1, 1600020E01Rik, Gm44712, Chd4, Emp1, H2aj, ENSMUSG00000105415, Zfp296, Apoc1, ENSMUSG00000074903, Mir7057, ENSMUSG00000108979, Bola2, Nsmce4a, Fgfr2, Ctbp2, Mir210, Krtap5-21, Gm9951, ENSMUSG00000110260,
Gm45285, Nod2, Sntb2, Ankrd11, Nup133, Birc2, Ubl5, ENSMUSG00000086984, Tbrg1, Or8g19, ENSMUSG00000111504, Gm48740, Dpagt1, Cenatac, ENSMUSG00000111570, Tle3, ENSMUSG00000074256, Adam10, Mei4, Tfdp2, Acp3, ENSMUSG00000089082, ENSMUSG00000052724, 1110059G10Rik, Kif15,
Slc6a20a, Gm17200, Cdx4, Ftx, Vcf2, St18, Slc67a2, Hspd1, Hspe1, Rab29, Ppp1r15b, Nek7, Ahctf1, Cdc42bpa, ENSMUSG00000102234, Prox1os, Aig1, Wasf1, Gm47927, Fam174c, Gm47669, Tbc1d15, Aftph, ENSMUSG00000087474, ENSMUSG00000086536,
Usp43, ENSMUSG00000055134, Mink1, Appbp2os, Ankfn1, Wbp2, Mir6516, Rrm2, Nova1, Ppp2r3c, Prorp, Slc25a21, Gm47870, Exd2, Susd6, Gm47941, Sel1l, Eml5, Psmc1, Esyt2, Gm48079, ENSMUSG00000113440, H3c7, Gm47530, Pak1ip1,
Mcur1, Gkap1, Arrdc3, ENSMUSG00000050334, ENSMUSG00000093334, Tep1, Gm26782, Ska3, Mrpl57, Mtmr6, Trim13, Lmbrd2, Rxfp3, Cdh9, Rida, Pop1, Gm34150, Utp23, Mapk15, Gm20324, Gm26371, Rapgef3, Mir688, ENSMUSG00000116520, Gm49735,
D16Ertd472e, Cbr3, Erg, 6530411M01Rik, Flywch1, Bltp3a, Dhx16, Gm49925, Myl12b, Arhgef33, Nrxn1, Lox, Ndufs8, Malat1, Frat1, Gm50394, Fhip2a, B230217O12Rik, ENSMUSG00000065644, ENSMUSG00000098566, ENSMUSG00000084791, Lnpk, Zc3h15, Gm20638, Atrn,
ENSMUSG00000085566, Gm11465, Lsm14b, Srms, Prpf6, Prkci, Maml3, Serpini1, Shc1, BC028528, Mtmr11, Bola1, ENSMUSG00000097299, ENSMUSG00000097539, Pde4dip, Gstm1, Frrs1, Gm42587, ENSMUSG00000085558, Decr1, Gm11909, Cachd1, ENSMUSG00000080929, Hpcal4, Fv1,
Lrrd1, ENSMUSG00000107125, Gm42803, Gm42800, Tmem120b, Dhx37, Zcwpw1, Hmgb1, Bet1, 1110019D14Rik, Aoc1, Vgll4, Mbd4, Ift122, Gm20692, ENSMUSG00000108125, Rad51ap1, Ferry3, Pik3c2g, Vmn1r77, Sertad1, Zfp719, Pih1d1, Aldh16a1, Stk33,
1700095J03Rik, ENSMUSG00000106521, Zfp764l1, Arhgef18, Uba52, Cacna1a, Gapdh-ps16, Smpd3, Bcar1, Aplp2, Siae, Spa17, Exph5, Gm26868, Gm5745, Gm37374, Gm28703, ENSMUSG00000097777, Amt, Cmtm7, Csrnp1, 5830454E08Rik, Pabir2, Prdm14, Gm16076,
Ctdsp1, ENSMUSG00000087008, Ptma, Hjurp, Ube2f, ENSMUSG00000054006, Mir135b, Platr1, Gm37101, Rxrg, Pbx1, Esrrg, ENSMUSG00000112797, ENSMUSG00000097742, Mbd3, Uqcc6, Gm16280, Gm47480, Rhbdd3, ENSMUSG00000085665, Xpo1, Trappc2b, Kcnj12, Nlgn2, Spag7,
Gm23226, Slc13a2, Utp6, Tubd1, Rps6kb1, ENSMUSG00000088184, Mlx, ENSMUSG00000088529, Ddx1, Fntb, Ccdc177, Acyp1, Gm26839, ENSMUSG00000114017, H2ac13, ENSMUSG00000104608, H3c6, BC005537, A730081D07Rik, Ranbp9, Bicd2, Ramacl, Fezf2, ENSMUSG00000115312, Gm30214
